# selenide, water dikinase activity

Organism: Mus musculus
Source: Gene Ontology annotations
Aspect: molecular function
Evidence codes: IBA biological aspect of ancestor; IDA direct assay; IEA electronic annotation; ISS sequence or structural similarity

Catalysis of the reaction: ATP + H2O + hydrogen selenide = AMP + 3 H+ + phosphate + selenophosphorate.

Genes annotated directly (2):
- Sephs2 (selenophosphate synthetase 2): enables, IDA PMID:17194211; IDA (part of selenium compound metabolic process) PMID:17194211; IDA PMID:17346238; IEA; 1 more
- Sephs1 (selenophosphate synthetase 1): enables, IEA; ISS; IBA

Identifier: GO:0004756
Synonyms: selenophosphate synthase activity
Parent terms: is a kinase activity; is a phosphotransferase activity, paired acceptors
